TCF4 18268006 ChIP-ChIP LS174T Human
Homo sapiens, Enrichr library ChEA 2022

Study: PMID:18268006
Set type: target genes near binding peaks of a transcription factor in ChIP experiments
Resource: https://maayanlab.cloud/chea3/

Genes (372):
ABCA12 ABCA4 ACOT11 ACOT7 ACP1 ACSL3 ACVR1C AFF3 AGPS AGT AIM2 ALK ALPL ALS2 ANAPC1 ANKRD53 ARHGAP25 ARHGEF16 ARID1A ARID4B ARL5A ARL6IP6 ARMC9 ASB1 ATIC
ATP1A1 ATP1B1 ATP2B4 AZI2 B3GALT2 B3GNT2 BAZ2B BCL11A BCL9 BMP10 BRDT C1QL2 C4BPA C4BPB CACNA2D3 CAPN9 CASZ1 CCL20 CCRL2 CD46 CDC14A CDC42EP3 CDCP1 CENPF CHL1
CLSTN1 CMTM6 CNGA3 CNTN6 CNTNAP5 COL16A1 COL4A3 COL4A4 COL6A3 CPS1 CRIM1 CTDSPL CTH CUL3 CYP4A11 DAB1 DDAH1 DENND1B DGKD DHRS3 DHRS9 DISP1 DLX1 DMAP1 DNM3
DNPEP DOCK10 DPP10 DPP4 DPT DPYSL5 DR1 DUSP10 DYNC1I2 EDAR EFHD1 EFNA1 EFNA4 EGLN1 EIF4E2 ELK4 ELOVL1 EML4 EN1 ENAH EPAS1 EPHA2 EPHA4 EPHB2 ERBB4
ERRFI1 ESRRG ETAA1 FAM43B FAM89A FANCL FASLG FBXO36 FCAMR FCRL5 FEZ2 FGD5 FGR FOSL2 FOXJ3 FRRS1 FSHR GAL3ST2 GALM GALNT2 GALNT5 GBX2 GCG GJB5 GLI2
GPD2 GPR37L1 GPR55 GRHL3 GRM7 GTF2B HDAC4 HDGF HMCN1 HMGB4 HOOK1 HRH1 HS2ST1 HTR2B HTR6 HYAL2 ICOS ID2 IER5 IKBKE IL17RD IL18RAP IL23R IL24 IL6R
INTS7 IPO9 IRF2BP2 IRS1 ITGA6 JAGN1 JUN KCNJ3 KIAA0040 KIF21B KIF26B KIF3C KIF9 KIFAP3 LAMC2 LARS2 LBH LBR LGALS8 LHX8 LHX9 LIMD1 LIN9 LMO4 LOXL3
LRP8 LRRC2 LRRC3B LRRC42 LRRFIP1 LRRN1 LTBP1 MAGI3 MALL MANEAL MAP2 MAP4 MAP4K3 MAST2 MBOAT2 MERTK MGAT4A MPZL1 MRPL35 MTR MYCN MYO1B MYO3B MYRIP NBL1
NCK2 NEB NEGR1 NEK2 NEU2 NMNAT2 NPAS2 NPHP4 NRBP1 NRP2 NT5C1B OGG1 OMA1 OPTC OR10J1 OR4F29 OSR1 OTOS OXSM OXSR1 PAX7 PCBP1 PDC PDCD6IP PFKFB2
PGAP1 PIGC PIGR PIGV PIK3C2B PIK3R3 PIP5K1A PKN2 PKP1 PKP4 PLA2G2E PLA2G4A PLB1 PLEKHH2 PLXNA2 PMVK PNO1 PNPT1 PNRC2 POLR1A PPIG PPM1B PPP1R7 PRDM2 PRDX6
PRKAB2 PRKCD PRKCE PROX1 PSEN2 PTGER3 PXDN QRICH1 RAB5A RAD18 RALB RANBP2 RAPH1 RASGRP3 RBBP5 RCSD1 REG1A REG3A REG3G RERE RETSAT RGPD5 RGS18 RHBDD1 RHBG
RND3 RNF103 RNF186 RNF2 ROCK2 RPIA RPL37A RPS27 RPS6KA3 RPS6KC1 RUFY4 RUMY1 SATB2 SCCPDH SCG2 SCN10A SCN7A SCNM1 SEMA3F SETD5 SFMBT1 SFN SH2D1B SH3BP4 SH3GLB1
SIPA1L2 SIX2 SLAMF8 SLC19A2 SLC30A10 SLC39A10 SLC40A1 SLC45A1 SLC4A3 SLC6A1 SLC6A20 SLC9A2 SMARCC1 SNRPG SNX7 SOCS5 SOX11 SP5 SPDYA SPP2 SPTBN1 SRBD1 SRGAP3 SRP9 SSBP3
SSR2 ST6GALNAC3 STAT4 SYF2 TACSTD2 TAGLN2 TANC1 TCF23 TFAP2E TFCP2L1 TFPI TGFBR3 THRB THUMPD3 TIMP4 TMEM18 TNR TNS1 TOMM40L TPO TRAF5 TRAK1 TRAK2 TRIM54 TRPM8
TSPAN2 TTC13 TTC7A TTLL7 TXNIP UGT1A6 ULK4 UPP2 USF1 USH2A VSNL1 WDR75 WNT2B XCL1 XCR1 YOD1 ZBTB40 ZFP36L2 ZNF281 ZNF804A ZSWIM2 ZSWIM5
